Organism: Homo sapiens
Source: Probes & Drugs

Targets (5):
- F10 (coagulation factor X): biochemical pActivity 6.06
- F2 (coagulation factor II, thrombin): biochemical pActivity 6.62
- ST14 (ST14 transmembrane serine protease matriptase): inhibitor; covalent; biochemical pActivity 8.32; cellular pActivity 7.74
- TMPRSS2 (transmembrane serine protease 2): cellular pActivity 8.52
- TMPRSS6 (transmembrane serine protease 6): biochemical pActivity 9.07; cellular pActivity 8.88

Compound: TMPRSS6-IN-1 (TFA)
